Organism: Homo sapiens
Source: miEAA, KEGG mature

microRNAs (392):
hsa-miR-508-5p, hsa-miR-597-3p, hsa-miR-511-5p, hsa-miR-1205, hsa-miR-4318, hsa-miR-1224-3p, hsa-miR-6778-3p, hsa-miR-328-5p, hsa-miR-4288, hsa-miR-23a-5p, hsa-miR-4676-3p, hsa-miR-6851-5p, hsa-miR-181a-2-3p, hsa-miR-766-3p, hsa-miR-4768-3p, hsa-miR-3667-3p, hsa-miR-4748, hsa-miR-6893-5p, hsa-miR-488-3p, hsa-miR-8057, hsa-miR-193b-3p, hsa-miR-6885-3p, hsa-miR-6793-3p, hsa-miR-323a-3p, hsa-miR-145-5p,
hsa-miR-30e-3p, hsa-miR-548u, hsa-miR-143-5p, hsa-miR-3690, hsa-miR-1304-3p, hsa-miR-503-5p, hsa-miR-197-3p, hsa-miR-1248, hsa-miR-4695-3p, hsa-miR-6830-3p, hsa-miR-211-5p, hsa-miR-8068, hsa-miR-106a-5p, hsa-miR-4291, hsa-miR-6499-3p, hsa-miR-8066, hsa-miR-500a-3p, hsa-miR-99a-3p, hsa-miR-216a-5p, hsa-miR-6511b-5p, hsa-miR-6780b-5p, hsa-miR-99b-3p, hsa-miR-30a-3p, hsa-miR-631, hsa-miR-141-5p,
hsa-miR-4793-3p, hsa-miR-6728-3p, hsa-miR-424-5p, hsa-miR-6780b-3p, hsa-miR-4679, hsa-miR-146a-5p, hsa-miR-4325, hsa-miR-6836-3p, hsa-miR-4777-3p, hsa-miR-200b-3p, hsa-miR-4717-5p, hsa-miR-6886-3p, hsa-miR-6760-3p, hsa-miR-494-3p, hsa-miR-501-3p, hsa-miR-4680-5p, hsa-miR-4674, hsa-miR-6738-5p, hsa-miR-4292, hsa-miR-199a-3p, hsa-miR-3941, hsa-miR-3128, hsa-miR-7977, hsa-miR-8082, hsa-miR-504-3p,
hsa-miR-8069, hsa-miR-29a-3p, hsa-miR-367-3p, hsa-miR-6849-3p, hsa-miR-3180-5p, hsa-miR-1277-5p, hsa-miR-2355-5p, hsa-miR-524-3p, hsa-miR-6768-3p, hsa-miR-8064, hsa-miR-6880-5p, hsa-miR-130b-5p, hsa-miR-153-5p, hsa-miR-3191-5p, hsa-miR-6867-5p, hsa-miR-6847-3p, hsa-miR-5192, hsa-miR-892a, hsa-miR-130b-3p, hsa-miR-297, hsa-miR-4514, hsa-miR-15b-5p, hsa-miR-6503-3p, hsa-miR-4768-5p, hsa-miR-142-3p,
hsa-miR-15a-5p, hsa-miR-568, hsa-miR-1178-3p, hsa-miR-182-3p, hsa-miR-1914-3p, hsa-miR-8073, hsa-miR-5088-3p, hsa-miR-32-5p, hsa-miR-627-3p, hsa-miR-4437, hsa-miR-374c-5p, hsa-miR-8485, hsa-miR-513a-3p, hsa-miR-129-5p, hsa-miR-3148, hsa-miR-4252, hsa-miR-890, hsa-miR-4254, hsa-miR-5694, hsa-miR-6795-5p, hsa-miR-3925-3p, hsa-miR-6811-5p, hsa-miR-497-5p, hsa-miR-3135a, hsa-miR-6804-3p,
hsa-miR-5006-3p, hsa-miR-4273, hsa-miR-4284, hsa-miR-541-5p, hsa-miR-7157-5p, hsa-miR-17-3p, hsa-miR-940, hsa-miR-2115-5p, hsa-miR-567, hsa-miR-574-5p, hsa-miR-1-3p, hsa-miR-152-5p, hsa-miR-589-5p, hsa-miR-5194, hsa-miR-6833-3p, hsa-miR-6734-3p, hsa-miR-6751-5p, hsa-miR-7110-5p, hsa-miR-4455, hsa-miR-3606-5p, hsa-miR-3120-5p, hsa-miR-4691-5p, hsa-miR-513b-5p, hsa-miR-3912-5p, hsa-miR-6516-5p,
hsa-miR-6741-3p, hsa-miR-223-5p, hsa-miR-4259, hsa-miR-4755-5p, hsa-miR-532-5p, hsa-miR-329-5p, hsa-miR-6832-3p, hsa-miR-196a-3p, hsa-miR-623, hsa-miR-204-5p, hsa-let-7b-5p, hsa-miR-4436b-5p, hsa-miR-1231, hsa-miR-938, hsa-miR-196a-5p, hsa-miR-6512-3p, hsa-miR-455-3p, hsa-miR-652-3p, hsa-miR-429, hsa-miR-4712-3p, hsa-miR-1302, hsa-miR-1909-5p, hsa-miR-5011-5p, hsa-miR-2392, hsa-miR-363-3p,
hsa-miR-4644, hsa-miR-103a-3p, hsa-miR-1260a, hsa-miR-7109-5p, hsa-miR-4281, hsa-miR-513a-5p, hsa-miR-4725-3p, hsa-miR-6890-5p, hsa-miR-143-3p, hsa-miR-4484, hsa-miR-1307-3p, hsa-miR-6835-5p, hsa-miR-599, hsa-miR-2117, hsa-miR-516a-3p, hsa-miR-10b-3p, hsa-miR-137-3p, hsa-miR-6838-5p, hsa-miR-3150a-3p, hsa-miR-193b-5p, hsa-miR-5584-3p, hsa-miR-132-3p, hsa-miR-18a-3p, hsa-miR-340-5p, hsa-miR-767-5p,
hsa-miR-329-3p, hsa-miR-133a-3p, hsa-miR-4693-5p, hsa-miR-656-3p, hsa-miR-4643, hsa-miR-2110, hsa-miR-1287-3p, hsa-miR-3170, hsa-miR-4438, hsa-miR-532-3p, hsa-miR-133b, hsa-miR-619-5p, hsa-miR-433-3p, hsa-miR-571, hsa-miR-6796-3p, hsa-miR-340-3p, hsa-miR-3174, hsa-miR-5693, hsa-miR-6791-5p, hsa-miR-6887-5p, hsa-miR-484, hsa-miR-4464, hsa-miR-3192-5p, hsa-miR-510-5p, hsa-miR-6885-5p,
hsa-miR-3142, hsa-miR-195-5p, hsa-miR-141-3p, hsa-miR-3679-3p, hsa-miR-507, hsa-miR-452-5p, hsa-miR-4638-5p, hsa-miR-208b-5p, hsa-miR-6513-3p, hsa-miR-3976, hsa-miR-512-5p, hsa-miR-6749-5p, hsa-miR-4314, hsa-miR-4774-3p, hsa-miR-190a-3p, hsa-miR-4534, hsa-miR-4477a, hsa-miR-665, hsa-miR-1275, hsa-miR-1270, hsa-miR-296-3p, hsa-miR-5690, hsa-miR-218-2-3p, hsa-miR-450a-2-3p, hsa-miR-4753-3p,
hsa-miR-92b-3p, hsa-miR-24-3p, hsa-miR-92a-3p, hsa-miR-4282, hsa-miR-4294, hsa-miR-124-3p, hsa-miR-6877-3p, hsa-miR-378g, hsa-miR-6874-3p, hsa-miR-3149, hsa-miR-6763-5p, hsa-miR-6842-5p, hsa-miR-6829-3p, hsa-miR-101-3p, hsa-miR-199a-5p, hsa-miR-1250-3p, hsa-miR-6810-5p, hsa-miR-216b-5p, hsa-miR-30d-3p, hsa-miR-892c-3p, hsa-miR-221-5p, hsa-miR-4298, hsa-miR-185-5p, hsa-miR-488-5p, hsa-miR-5572,
hsa-miR-6888-5p, hsa-miR-516b-3p, hsa-miR-6720-5p, hsa-miR-4524b-5p, hsa-miR-7161-5p, hsa-miR-4446-5p, hsa-miR-544a, hsa-miR-4537, hsa-miR-200c-5p, hsa-miR-379-3p, hsa-miR-4524a-5p, hsa-miR-6819-3p, hsa-miR-4271, hsa-miR-6803-5p, hsa-miR-186-5p, hsa-miR-3158-5p, hsa-miR-93-3p, hsa-miR-4683, hsa-miR-148a-5p, hsa-miR-5007-5p, hsa-miR-548e-5p, hsa-miR-187-5p, hsa-miR-4704-5p, hsa-miR-4789-5p, hsa-miR-4260,
hsa-miR-221-3p, hsa-miR-6791-3p, hsa-miR-30a-5p, hsa-miR-5583-5p, hsa-miR-6752-5p, hsa-miR-874-3p, hsa-miR-557, hsa-miR-1972, hsa-miR-27a-3p, hsa-miR-208a-5p, hsa-miR-7156-5p, hsa-miR-4665-5p, hsa-miR-6808-5p, hsa-miR-8084, hsa-miR-548an, hsa-miR-26b-5p, hsa-miR-511-3p, hsa-miR-6749-3p, hsa-miR-1184, hsa-miR-6509-3p, hsa-miR-204-3p, hsa-miR-4310, hsa-miR-4772-3p, hsa-miR-1245a, hsa-miR-8079,
hsa-miR-107, hsa-miR-1229-3p, hsa-miR-4778-3p, hsa-miR-1292-3p, hsa-miR-921, hsa-miR-4762-5p, hsa-miR-525-3p, hsa-miR-1260b, hsa-miR-6857-5p, hsa-miR-615-5p, hsa-miR-96-5p, hsa-miR-6888-3p, hsa-miR-203a-3p, hsa-miR-122-5p, hsa-miR-128-3p, hsa-miR-4306, hsa-miR-23b-5p, hsa-miR-7703, hsa-miR-4999-5p, hsa-miR-5195-3p, hsa-miR-26a-5p, hsa-miR-3157-3p, hsa-miR-155-5p, hsa-miR-646, hsa-miR-502-3p,
hsa-miR-335-5p, hsa-miR-6890-3p, hsa-miR-148b-5p, hsa-miR-5186, hsa-miR-1245b-5p, hsa-miR-655-3p, hsa-miR-6134, hsa-miR-376c-3p, hsa-miR-6792-3p, hsa-miR-3664-5p, hsa-miR-939-3p, hsa-miR-6809-3p, hsa-miR-5698, hsa-miR-16-5p, hsa-miR-3689d, hsa-miR-3161, hsa-miR-362-3p, hsa-miR-181a-5p, hsa-miR-620, hsa-miR-4722-5p, hsa-miR-5001-3p, hsa-miR-4646-5p, hsa-miR-632, hsa-miR-144-3p, hsa-miR-6506-5p,
hsa-miR-200c-3p, hsa-miR-200a-3p, hsa-miR-4677-3p, hsa-miR-7162-5p, hsa-miR-25-3p, hsa-miR-4692, hsa-miR-4326, hsa-miR-578, hsa-miR-27b-3p, hsa-miR-6875-3p, hsa-miR-4645-3p, hsa-miR-603, hsa-miR-409-3p, hsa-miR-510-3p, hsa-miR-3129-3p, hsa-miR-558, hsa-miR-6855-5p

microRNA set: Chemical carcinogenesis - DNA adducts
